Organism: Nakaseomyces glabratus CBS 138
Source: Gene Ontology annotations
Aspect: biological process
Evidence codes: IEA electronic annotation

Genes annotated directly (1):
- CAGL0E00979g: acts upstream of or within, IEA

GO term: RNA (guanine-N7)-methylation
The addition of a methyl group to the N7 atom in the base portion of a guanine nucleotide residue in an RNA molecule.
Identifier: GO:0036265
Parent terms: is a RNA methylation
